NON RARE IN EUROPE: Heterozygous familial hypercholesterolemia ORPHA:406
Homo sapiens, Enrichr library Orphanet Augmented 2021

Set type: genes associated with a disease
Resource: http://www.orphadata.org/

Genes (106):
SERPINA7 MT1H C2 TRIM15 A1CF TMEM82 HNF4A TM6SF2 C8A APOC3 FGG CPN1 PRODH2 PKLR PCSK9 TM4SF5 PAH CPB2 AHSG APOH UGT2A3 APOA1 GC UBD UNC93A
LIPA SELENOP STAP1 NR1I2 ABCG8 NR1H3 AFP SERPINA4 NR0B2 APOE CCL15 GSTA1 ADH6 SLC39A5 C8B RBP4 FABP1 ADH1A ARSL NR1H4 MTTP MT1G AFM EXOC3L4 MAT1A
GIPC2 ENPP7 SERPINC1 UGT2B7 APOA4 GJB1 SERPINA6 FGA ALDOB FGL1 SAA4 APOC1 MOGAT2 SLCO2B1 LBP PROC PLA2G12B FOXA2 APOA2 SERPINF2 ALB RARRES2 OTC ANG CFB
MBL2 SLC2A2 FETUB CREB3L3 UGT2B10 TM4SF4 SERPINA11 TTR PRAP1 SLC25A47 F2 AADAC APOC2 IDH1 LDLR F11 APOA5 OIT3 F13B TMEM37 CYP2C18 FOXA3 SMLR1 SLC17A2 APOB
AMBP GSTA2 FGB MEP1A OR2I1 C3
